Organism: Homo sapiens
Source: Harmonizome dataset GO Molecular Function Annotations
Set type: molecular function
Association: gene-molecular function associations from curated gene annotations
Measurement: association by literature curation

Genes (9):
- TNPO1 (transportin 1)
- KPNB1 (karyopherin subunit beta 1)
- NFKBIA (NFKB inhibitor alpha)
- KPNA3 (karyopherin subunit alpha 3)
- KPNA2 (karyopherin subunit alpha 2)
- BRAP (BRCA1 associated protein)
- TNPO2 (transportin 2)
- KPNA1 (karyopherin subunit alpha 1)
- CABP1 (calcium binding protein 1)

Gene list: nuclear localization sequence binding
Interacting selectively and non-covalently with a nuclear localization sequence, a specific peptide sequence that acts as a signal to localize the protein within the nucleus. (Gene Ontology, GO_0008139)
Link: http://amigo.geneontology.org/amigo/term/GO:0008139
